# Primary Hyperoxaluria II, PH2

Organism: Rattus norvegicus
Source: SMPDB, Enrichment Map gene sets
Note: members projected from human orthologs

Genes (18):
Glo1 Pck1 Mdh1 Pdhb Acss2 Acaca Acat1 Acot12 Hagh Pklr Pc Grhpr Ldhd Aldh2 Dlat Akr1b1 Acyp1 Dld

Identifier: SMP0000558
